huntington disease
Homo sapiens, Harmonizome dataset GAD Gene-Disease Associations

A neurodegenerative disease and an autosomal dominant disease that is characterized by unwanted choreatic movements, behavioral and psychiatric disturbances and dementia and has_material_basis_in expansion of CAG triplet repeats (glutamine) resulting in neuron degeneration affecting muscle coordination, cognitive abilities. (Human Disease Ontology, DOID_12858)

Set type: disease
Association: gene-disease associations curated from genetic association studies
Measurement: genetic association by data aggregation from genome-wide association and other genetic association studies

Genes (10):
ADORA2A, GRIK1, HAP1, HDAC1, HTT, MAP2K6, MAP3K6, PEX7, STH, UCHL1
